# cold-induced sweating syndrome 3

Organism: Xenopus laevis
Source: Alliance of Genome Resources disease annotations
Evidence codes: IEA electronic annotation

A cold-induced sweating syndrome that has material basis in homozygous mutation in the KLHL7 gene on chromosome 7p15.

Associated genes (1):
- klhl7.S (kelch like family member 7 S homeolog): implicated via orthology, IEA based on KLHL7 (Hsa)

Identifier: DOID:0080331
Synonyms: CISS3; Crisponi/cold-induced sweating syndrome 3; PERCHING; PERCHING syndrome
Parent terms: is a cold-induced sweating syndrome
